microRNA set: natural killer cell proliferation (GO:0001787)
Species: Mus musculus
Database: miEAA, GO Annotations indirect mature

microRNAs (12):
mmu-miR-297b-5p, mmu-miR-207, mmu-miR-675-3p, mmu-miR-129-5p, mmu-miR-362-5p, mmu-miR-340-5p, mmu-miR-1903, mmu-miR-669h-3p, mmu-miR-297c-5p, mmu-miR-297a-5p, mmu-miR-712-5p, mmu-miR-669k-3p
